GO0048813 dendrite morphogenesis
Mus musculus, miEAA, miRWalk GO mature

microRNAs (22):
- mmu-miR-124-3p
- mmu-miR-134-5p
- mmu-miR-149-5p
- mmu-miR-155-5p
- mmu-miR-15a-5p
- mmu-miR-17-5p
- mmu-miR-181a-5p
- mmu-miR-190a-5p
- mmu-miR-19b-3p
- mmu-miR-223-3p
- mmu-miR-24-3p
- mmu-miR-26a-5p
- mmu-miR-301b-3p
- mmu-miR-340-5p
- mmu-miR-34b-5p
- mmu-miR-362-5p
- mmu-miR-425-5p
- mmu-miR-541-5p
- mmu-miR-758-3p
- mmu-miR-7b-5p
- mmu-miR-9-5p
- mmu-miR-96-5p
